Organism: Homo sapiens
Source: TransmiR v3, ChIP-seq

Level 1: binding at a predicted promoter (3):
hsa-mir-12136, hsa-mir-7-3, hsa-mir-8089

Level 2: binding at a promoter supported by high-throughput data (1):
- hsa-mir-6866

Transcription factor: ZSCAN18 (zinc finger and SCAN domain containing 18)
